# CMP catabolic process

Organism: Macaca mulatta
Source: Gene Ontology annotations
Aspect: biological process
Evidence codes: IEA electronic annotation

The chemical reactions and pathways resulting in the breakdown of CMP, cytidine monophosphate.

Genes annotated directly: involved in, IEA (6):
UPB1, CDA, DPYD, UPP1, DPYS, UPP2

Identifier: GO:0006248
Synonyms: CMP breakdown; CMP catabolism; CMP degradation
Parent terms: is a pyrimidine ribonucleoside monophosphate catabolic process; is a pyrimidine ribonucleotide catabolic process; is a CMP metabolic process
